Organism: Homo sapiens
Source: Harmonizome dataset PFOCR Pathway Figure Associations 2024
Set type: pathway
Association: protein-pathway associations extracted from figures in published literature
Measurement: association by literature curation

Genes (8):
- APOA1 (apolipoprotein A1)
- SQLE (squalene epoxidase)
- QPRT (quinolinate phosphoribosyltransferase)
- ABCG1 (ATP binding cassette subfamily G member 1)
- ABCA1 (ATP binding cassette subfamily A member 1)
- ARG1 (arginase 1)
- NR4A2 (nuclear receptor subfamily 4 group A member 2)
- DHCR7 (7-dehydrocholesterol reductase)

Gene set: PMC11022384__F5
Therapeutic strategies targeting metabolism between GAMs and Gliomas (Pathway Figure Optical Character Recognition, )
Study: PMC11022384
Link: https://pfocr.wikipathways.org/figures/PMC11022384__F5.html
